embryonic forelimb morphogenesis
Homo sapiens, Gene Ontology annotations

The process, occurring in the embryo, by which the anatomical structures of the forelimb are generated and organized. The forelimbs are the front limbs of an animal, e.g. the arms of a human.

Identifier: GO:0035115
Parent terms: is a embryonic limb morphogenesis; is a forelimb morphogenesis
Aspect: biological process
Evidence codes: IEA electronic annotation; IMP mutant phenotype; ISS sequence or structural similarity

Genes annotated directly (6):
- CACNA1C (calcium voltage-gated channel subunit alpha1 C): involved in, IMP PMID:15454078
- NIPBL (NIPBL cohesin loading factor): involved in, IMP PMID:19242925; IMP PMID:8291537
- OSR1 (odd-skipped related transcription factor 1): involved in, ISS; IEA
- TBX3 (T-box transcription factor 3): involved in, IMP PMID:12116211
- TBX5 (T-box transcription factor 5): involved in, IMP PMID:16183809
- WNT7A (Wnt family member 7A): involved in, IMP PMID:16826533

Genes annotated directly: involved in, ISS (4):
IFT122, OSR2, TFAP2A, ZNF358
